Organism: Rattus norvegicus
Source: Rat Genome Database disease ontology annotations
Evidence codes: ISO sequence orthology; ISS sequence or structural similarity

Genes annotated directly (14):
- Chst6 (carbohydrate sulfotransferase 6): ISO from ClinVar PMID:25741868
- Cyp1b1 (cytochrome P450, family 1, subfamily b, polypeptide 1): ISO from ClinVar PMID:25741868
- Cyp4v3 (cytochrome P450, family 4, subfamily v, polypeptide 3): ISO from ClinVar PMID:15042513
- Elovl4 (ELOVL fatty acid elongase 4): ISO PMID:11726641
- Grhl2 (grainyhead-like transcription factor 2): ISO from ClinVar PMID:29499165
- Kera (keratocan): ISO PMID:10802664
- Krt12 (keratin 12): susceptibility, ISO PMID:9171831
- Slc4a11 (solute carrier family 4 member 11): ISO from ClinVar PMID:18024964
- Sparcl1 (SPARC like 1): ISO from ClinVar
- Tacstd2 (tumor-associated calcium signal transducer 2): ISO PMID:10192395; ISO from ClinVar PMID:17167402
- Tgfbi (transforming growth factor, beta induced): ISO from ClinVar PMID:10798644; ISO PMID:9054935; ISS from MouseDO
- Ubiad1 (UbiA prenyltransferase domain containing 1): ISO from ClinVar
- Vsx1 (visual system homeobox 1): ISO from CTD PMID:11978762; ISO PMID:11978762; ISO PMID:15051220
- Zeb1 (zinc finger E-box binding homeobox 1): ISO from ClinVar PMID:16252232

Further genes annotated to more specific terms (27):
- Elp4 (elongator acetyltransferase complex subunit 4)
- Zfhx4 (zinc finger homeobox 4)
- Prdx3 (peroxiredoxin 3)
- Clu (clusterin)
- Adamts18 (ADAM metallopeptidase with thrombospondin type 1 motif, 18)
- Tead1 (TEA domain transcription factor 1)
- Wt1 (WT1 transcription factor)
- Tcf4 (transcription factor 4)
- Ovol2 (ovo-like zinc finger 2)
- Loxhd1 (lipoxygenase homology PLAT domains 1)
- Tbcd (tubulin folding cofactor D)
- Pikfyve (phosphoinositide kinase, FYVE-type zinc finger containing)
- Plcb3 (phospholipase C beta 3)
- Pax6 (paired box 6)
- Col8a2 (collagen type VIII alpha 2 chain)
- Agbl1 (AGBL carboxypeptidase 1)
- C3 (complement C3)
- Abca4 (ATP binding cassette subfamily A member 4)
- Col17a1 (collagen type XVII alpha 1 chain)
- Cdkn1a (cyclin-dependent kinase inhibitor 1A)
- Sema4a (semaphorin 4A)
- Th (tyrosine hydroxylase)
- Mir184 (microRNA 184)
- Ap1b1 (adaptor related protein complex 1 subunit beta 1)
- Mcoln1 (mucolipin TRP cation channel 1)
- Gsn (gelsolin)
- Dcn (decorin)

Disease: corneal dystrophy
Bilateral hereditary disorders of the cornea, usually autosomal dominant, which may be present at birth but more frequently develop during adolescence and progress slowly throughout life. Central macular dystrophy is transmitted as an autosomal recessive defect.
Identifier: DOID:2566
Synonyms: CORNEAL DYSTROPHY, DOMINANT/RECESSIVE; Corneal Stromal Dystrophy; Groenouw's Dystrophies; Groenouw Dystrophies; hereditary corneal dystrophies; hereditary corneal dystrophy
Parent terms: is a corneal disease; is a Hereditary Eye Diseases
Child terms with annotated genes: Bietti crystalline corneoretinal dystrophy (3); epithelial and subepithelial dystrophy (6); epithelial-stromal TGFBI dystrophy (5); stromal dystrophy (4); corneal endothelial dystrophy (10); posterior polymorphous corneal dystrophy (6); foveal hypoplasia 1 (1); aniridia 1 (3); Sveinsson chorioretinal atrophy (2); corneal dystrophy-perceptive deafness syndrome (1); spondylometaphyseal dysplasia with corneal dystrophy (1); Microcornea, Myopic Chorioretinal Atrophy, and Telecanthus (1); EDICT Syndrome (1); Ichthyosiform Erythroderma, Corneal Involvement, Deafness (1); Congenital Corneal Opacities, Cornea Guttata, and Corectopia (1)
